Organism: Danio rerio
Source: ZFIN single-gene phenotypes, by affected structure or process
Aspect: biological process

Genes whose perturbation gives this phenotype (15):
- hsp90aa1.1 (heat shock protein 90 alpha family class A member 1, tandem duplicate 1): (disrupted) WT + MO4-hsp90aa1.1 ZDB-PUB-080209-1; (disrupted) WT + MO5-hsp90aa1.1 ZDB-PUB-080209-1
- obscnb (obscurin, cytoskeletal calmodulin and titin-interacting RhoGEF b): (delayed) WT + MO2-obscnb ZDB-PUB-120106-16; (disrupted) WT + MO2-obscnb ZDB-PUB-120106-16
- six1b (SIX homeobox 1b): (disrupted) AB + MO4-six1b ZDB-PUB-080922-1; (disrupted) AB + MO5-six1b ZDB-PUB-080922-1
- smyd1a (SET and MYND domain containing 1a): (disrupted) WT + MO5-smyd1a ZDB-PUB-180115-1
- tmod4 (tropomodulin 4 (muscle)): (decreased process quality) WT + MO1-tmod4 ZDB-PUB-141008-5; (decreased process quality) tmod4<pc20/pc20> ZDB-PUB-141008-5; (decreased process quality) tmod4<pc20/pc20>; pc21Tg; pc22Tg ZDB-PUB-141008-5
- chrnd (cholinergic receptor nicotinic delta subunit): (decreased occurrence) chrnd<sb13/sb13> (TU) ZDB-PUB-131119-31
- dmd (dystrophin): (decreased process quality) dmd<ta222a/ta222a> ZDB-PUB-140513-91
- smyd1b (SET and MYND domain containing 1b): (disrupted) smyd1b<tm123a/tm123a> ZDB-PUB-151107-1
- hspg2 (heparan sulfate proteoglycan 2): (disrupted) WT + MO3-hspg2 ZDB-PUB-080429-1; (disrupted) WT + MO1-hspg2 ZDB-PUB-080429-1
- ambra1a (autophagy and beclin 1 regulator 1a): (disrupted) AB + MO1-ambra1a ZDB-PUB-140613-2
- ambra1b (autophagy and beclin 1 regulator 1b): (disrupted) AB + MO1-ambra1b ZDB-PUB-140613-2
- ttn.1 (titin, tandem duplicate 1): (disrupted) TL + MO3-ttn.1 ZDB-PUB-070813-8; (disrupted) WT + MO2-ttn.1 ZDB-PUB-061229-5; (disrupted) TL + MO4-ttn.1 ZDB-PUB-070813-8
- mef2ca (myocyte enhancer factor 2ca): (decreased occurrence) mef2ca<tn213/tn213> (TU) ZDB-PUB-131119-31
- ruz: (disrupted) ruz<tk258/tk258> (TL) ZDB-PUB-070813-8
- ttn.2 (titin, tandem duplicate 2): (disrupted) WT + MO2-ttn.2 ZDB-PUB-061229-5

Further genes annotated to more specific terms (1):
- lmod3 (leiomodin 3 (fetal))

Phenotype: skeletal myofibril assembly
The process whose specific outcome is the progression of the skeletal myofibril over time, from its formation to the mature structure. A skeletal myofibril is a myofibril specific to skeletal muscle cells.
Identifier: GO:0014866
Parent terms: is a myofibril assembly
Child terms with annotated genes: skeletal muscle thin filament assembly (1)
